Organism: Homo sapiens
Source: Probes & Drugs

Targets (10):
- CCNA2 (cyclin A2): biochemical pActivity 5.41
- CCNH (cyclin H): biochemical pActivity 6.4
- CCNK (cyclin K): biochemical pActivity 6.12
- CCNT1 (cyclin T1): biochemical pActivity 6.18
- CDK12 (cyclin dependent kinase 12): covalent; biochemical pActivity 6.12
- CDK13 (cyclin dependent kinase 13): biochemical pActivity 5.79
- CDK2 (cyclin dependent kinase 2): biochemical pActivity 5.41
- CDK7 (cyclin dependent kinase 7): biochemical pActivity 6.4
- CDK9 (cyclin dependent kinase 9): biochemical pActivity 6.18
- MNAT1 (MNAT1 component of CDK activating kinase): biochemical pActivity 6.4

Compound: PD224596
